# ZNF273 (zinc finger protein 273)

Organism: Homo sapiens
Source: DoRothEA, low-confidence levels D and E
Confidence scale: A (highest, curated) to E (lowest, predicted from motifs or co-expression)

Confidence E, positive mode of regulation (246):
AZIN2, DZIP1, DPY19L2, CAP1, DENND2C, ZNF706, KPNA5, MINDY4, TMEM67, LDHB, RAD9A, FAAH, DYNLT2B, MYCBPAP, GOLGA6L9, ELL3, IFT172, NPHP1, LRRC36, FBXL2, TNFRSF25, TIAL1, EFCAB12, SLITRK6, SH3GLB2,
GSTM2, AGBL2, OBSCN-AS1, CCDC180, MBOAT1, NEIL1, TRAF5, DNAH7, ESYT3, PLEKHG5, CFAP91, CACNA1F, SAXO2, SLC22A17, ZNF483, FAM182B, THBS3, CRYZL1, DNAAF1, DENND6B, TRIM7, TRIM45, CAPS, SYNGR1, ACAP3,
CGNL1, STON2, LIG1, DUOX2, MORN3, CCDC14, PCNX2, KLHDC1, DNAH6, SRCIN1, CFAP74, PLEKHH2, CUBN, TRIM17, VANGL2, FAM227A, BCO2, TNK2, IGSF9B, RNF212, DZANK1, COX6B2, CFAP54, TTLL3, TSNAXIP1,
DOC2A, ACSF2, KCTD19, FANK1, SPEF2, TCTN1, TSPAN10, PRTFDC1, DNM1, TFAP2E, CFAP70, DRC5, CARD14, PRPH, TRIT1, CFAP61, CCDC74A, EPS8L2, MPV17L2, PARP6, SCN4B, SMO, ZNF519, CATSPERE, CHD3,
CLASP2, SCNN1D, GSTO2, LRRC37A3, KIFC2, ATG16L2, CLVS1, MAPT, CCDC148, PLA2R1, RAB20, DSCAML1, LPAR6, CELSR1, RSPH1, ARHGEF25, ZNF138, MAPK15, ZMYND10, DCST2, FBF1, DNAI7, TEKT3, ATXN3, ATP1B2,
TCTN2, CCDC17, PPP2R3B, TTC21A, PNISR, MAPK10, SMPD3, MIPOL1, INTU, TEKT2, PON3, AMT, SYTL1, TUB, MYO3A, COL4A5, RALGPS2, LRRC74B, CCDC146, MAP3K1, DONSON, BBOF1, CCDC39, DUOX1, ADAM22,
TRPC1, CEP126, LTBP3, CAMK1D, SH3YL1, MORN1, PTCH2, ELMOD1, HECTD2, WHRN, CAPS2, CCDC74B, D2HGDH, MTA3, TDRP, KATNIP, NLRP1, WDR27, ZSCAN18, ZNF90, IL20RA, NINL, CCDC30, NEK11, RHOA,
TTLL9, CYP4F12, KAT2A, ARHGEF4, CCDC191, ANKRD6, DNAH2, CFL1, ENDOV, ROBO3, IFT140, MOK, VPS36, ZNF675, FCHSD1, POGZ, CIMAP3, CTSK, TRO, PDZD7, CACNB4, HSF4, DTX3, ARMC2, GARNL3,
DCDC1, DNAI1, SPACA9, PAPLN, MOV10, WNT2B, CHIC1, CFAP43, TOP6BL, GSTM5, WDR90, USP21, VSIG8, ACSBG1, ANKRD18B, CDHR4, DCST1, ZNF440, TMEM178A, CFAP96, NAB1, RFX3, GRIK2, WBP1, G6PC3,
PARD6G, CPEB1, NMUR1, LRRC37B, DRC3, SPAG8, C1QTNF3, ITGA2B, MST1, CDHR3, MDH1B, SPATA18, DRC12, ECHDC2, ZNF107, RABL2A, ODAD1, KATNAL2, GAL3ST4, EFHC1, CFAP107
